Schizophrenia
Homo sapiens, Enrichr library GeDiPNet 2023

Set type: genes associated with a disease
Resource: http://gedipnet.bicnirrh.res.in/

Genes (1471):
A1BG, ABCA1, ABCA13, ABCA5, ABCB1, ACE, ACHE, ACOT6, ACP1, ACSL6, ACSM1, ACTB, ACTG1P22, ACTL7A, ACTR2, ADAM10, ADAM12, ADAMTS12, ADAMTS16, ADAMTS3, ADAMTSL3, ADARB1, ADCK1, ADCY1, ADCY7,
ADCYAP1, ADCYAP1R1, ADGRF4, ADGRV1, ADK, ADM, ADNP, ADNP2, ADORA1, ADORA2A, ADRA1A, ADRA2A, ADSS2, AFF3, AFG2A, AGA, AGAP1, AGBL4, AGER, AHI1, AHI1-DT, AKAP6, AKR1A1, AKT1, AKT3,
ALDH1A1, ALDH1A2, ALDH3A1, ALDH3B1, ALK, ALMS1, ALOX12, ALS2CL, AMACR, AMBRA1, AMOTL1, ANK3, ANKK1, ANKRD23, ANKS1B, ANO4, AP2B1, APBA1, APBA2, APC, APOA4, APOD, APOE, APOH, APOL2,
APOL4, AQP4, ARC, ARHGAP1, ARHGAP15, ARHGAP18, ARHGAP32, ARHGAP4, ARHGEF10L, ARHGEF11, ARHGEF26, ARL16, ARL3, ARSA, ARSG, ARVCF, AS3MT, ASAH1, ASAP1, ASTN2, ATAT1, ATF4, ATF7IP, ATM, ATOH7,
ATP2A2, ATP2B2, ATP6V1E2, ATXN1, ATXN2, ATXN7, AUTS2, AVP, AVPR1A, B3GAT1, B3GAT2, B3GNT2, B3GNT6, B9D1, BACE1, BACE2, BAG1, BBX, BCAR3, BCL11A, BCL11B, BCL2, BCL9, BDNF, BECN1,
BHLHE40, BID, BLOC1S1, BLOC1S3, BMPR1B, BNIP3L, BORCS7-ASMT, BRAP, BRCA1, BRD1, BRD3, BTBD9, BTC, BTG1, BTN2A1, BTN2A2, BTN3A1, BTN3A2, C10orf90, C11orf21, C1orf167, C1QB, C2, C2-AS1, C3orf38,
C3orf49, C9orf72, CABLES1, CACHD1, CACNA1B, CACNA1C, CACNA1D, CACNA1F, CACNA1I, CACNA1S, CACNB2, CACNG2, CACNG5, CACNG8, CADM2, CADM3, CADM3-AS1, CADPS2, CALB1, CALB2, CALN1, CALY, CAMK1D, CAMK2B, CAMKK2,
CARF, CARMIL1, CASP3, CASP4, CAV1, CBLIF, CBS, CCDC102B, CCDC122, CCDC137, CCDC162P, CCDC170, CCDC192, CCDC39, CCDC60, CCDC68, CCDC86, CCDC88C, CCK, CCKAR, CCL2, CCNA2, CCND1, CCND2, CCR5,
CD163, CDC25C, CDC42, CDC42EP3, CDC42SE2, CDH13, CDH20, CDH23, CDK16, CDK5, CDK5R1, CDKN1C, CEACAM21, CELF2, CENPM, CEP41, CEP78, CETN1, CFAP65, CGNL1, CHAT, CHD4, CHEK1, CHGA, CHGB,
CHI3L1, CHL1, CHRFAM7A, CHRM1, CHRM2, CHRM4, CHRM5, CHRNA2, CHRNA3, CHRNA4, CHRNA5, CHRNA7, CHRNB2, CHST11, CIB2, CKB, CKLF, CKLF-CMTM1, CLCN3, CLDN5, CLOCK, CLRN1, CLSTN3, CLU, CLVS2,
CMAHP, CMYA5, CNIH3, CNNM2, CNNM3, CNOT1, CNP, CNPPD1, CNR1, CNR2, CNTF, CNTN2, CNTN4, CNTNAP2, CNTNAP5, COA8, COL3A1, COMMD10, COMT, COQ10B, CORO7, CORO7-PAM16, COX11P1, CP, CPEB1,
CPLX1, CPLX2, CPNE1, CREB1, CRH, CRMP1, CRP, CSF2, CSF2RA, CSF2RB, CSMD1, CSMD2, CSNK1E, CSPG5, CTCF, CTIF, CTLA4, CTNNA2, CTNNA3, CTNNB1, CTNND2, CTRL, CTSK, CTXN3, CUL3,
CWC22, CXXC4-AS1, CYB561D1, CYFIP1, CYP1A2, CYP21A2, CYP26B1, CYP2D6, CYP2D7, CYP2E1, CYP3A4, CYP3A5, DAAM2, DAO, DAOA, DAOA-AS1, DAZAP1, DBN1, DCAF1, DCC, DCDC2, DCLK1, DDN, DDO, DDR1,
DECR1, DEL22Q11.2, DENND4A, DENND5B, DENND6B, DFNB47, DGCR2, DGCR6, DGCR8, DGKI, DGKZ, DICER1, DIO3, DISC1, DISC2, DIXDC1, DKK3, DKK4, DLC1, DLG1, DLG2, DLG2-AS1, DLG3, DLG4, DLGAP1,
DLGAP2, DLX1, DMTF1, DNAH1, DNAJA3, DNAJB4, DNAJC13, DNM1, DNMT1, DNMT3A, DNMT3B, DNMT3L, DOCK4, DOP1A, DPYD, DRD1, DRD2, DRD3, DRD4, DSG4, DTNBP1, DYM, EDEM2, EEPD1, EFCAB11,
EFNA5, EFNB2, EFR3B, EGR2, EGR3, EGR4, EHMT1, EHMT2, EIF2S1, EIF3F, EIF4G1, EIF5, ELAVL2, ELAVL4, EML5, EMX1, EMX2, EN1, EN2, ENO2, ENPP7P7, EP300-AS1, EPC2, EPHA5, EPHX2,
EPN2, ERBB3, ERBB4, ERCC8, ERLIN1, ERVK-8, ERVW-1, ERVW-4, ESAM, ESR1, ESR2, ESS2, ETF1, ETNPPL, EXOC4, EYS, F2, FABP5, FABP7, FADS2, FAM177A1, FAM178B, FAM184A, FAM3D, FAM53C,
FAM86B3P, FARP1, FAS, FASTKD5, FAT3, FBP1, FBXL21P, FBXO45, FER1L6, FER1L6-AS2, FES, FEZ1, FGF2, FGFR1, FGFR2, FHIT, FLI1, FLOT1, FMR1, FOLH1, FOXN3, FOXO3, FOXO6, FOXP1, FOXP2,
FRA7G, FREM2, FSTL1, FTCDNL1, FURIN, FUT8, FXR1, FXYD1, FXYD6, FYN, FZD3, GABARAP, GABBR1, GABBR2, GABRA1, GABRA4, GABRA5, GABRA6, GABRB1, GABRB2, GABRB3, GABRD, GABRG2, GABRQ, GABRR1,
GAD1, GAD2, GALNT10, GALNT2, GALNT4, GAP43, GBA1, GC, GCH1, GCLC, GDNF, GFAP, GFRA1, GFRA3, GGNBP1, GID4, GIGYF1, GIGYF2, GIPC2, GJA5, GJA8, GLIS3, GLO1, GLUL, GNAL,
GNAO1, GNAS, GNB1L, GNB3, GNG7, GNPAT, GP1BB, GPC6, GPM6A, GPR153, GPR50, GPR78, GPS1, GRAMD1B, GRB10, GRB2, GRIA1, GRIA2, GRIA3, GRIA4, GRID1, GRIK1, GRIK2, GRIK3, GRIK4,
GRIK5, GRIN2A, GRIN2B, GRIN2C, GRIN2D, GRIN3A, GRK6, GRM1, GRM2, GRM3, GRM3-AS1, GRM4, GRM5, GRM7, GRM8, GRN, GRTP1, GSDME, GSK3A, GSK3B, GSN, GSTA1, GSTM1, GSTM2, GSTP1,
GSTT1, GSTT2, GTF2IRD1, GULOP, GUSBP2, H1-12P, H1-4, H1-5, H2AC10P, H2AC6, H2AX, H2BC15, H2BP5, HAGH, HARS1, HAT1, HCAR2, HCAR3, HCN1, HCP5, HCRTR1, HDAC1, HDAC2, HDAC2-AS2, HDAC3,
HDAC4, HDAC9, HECW2, HFE, HGS, HHAT, HINT1, HIP1R, HIRA, HK1, HK2, HLA-A, HLA-B, HLA-C, HLA-DMA, HLA-DMB, HLA-DOB, HLA-DQA1, HLA-DQA2, HLA-DQB1, HLA-DRB1, HLA-DRB2, HLA-DRB3, HLA-DRB5, HLA-DRB6,
HLA-DRB9, HLA-E, HLA-J, HMGA1, HMOX1, HNRNPA3, HNRNPA3P1, HOMER1, HOMER2, HP, HPGDS, HPS4, HRH1, HS3ST5, HS6ST1, HSPA12A, HSPA1A, HSPA1B, HSPA1L, HSPA9, HSPE1-MOB4, HSPG2, HTR1A, HTR1F, HTR2A,
HTR2C, HTR3A, HTR3B, HTR3D, HTR3E, HTR4, HTR5A, HTR6, HTR7, HYKK, ICAM1, IDE, IFNG, IFNL3, IFT74, IGF2, IGF2BP2, IGSF11, IGSF9B, IL10, IL10RA, IL12B, IL17C, IL18, IL18R1,
IL19, IL1B, IL1RAPL1, IL2, IL2RA, IL2RG, IL3, IL3RA, IL4, IL6, IL6R, IMMP2L, IMPA2, INHBA, INPP5A, IP6K3, IPO5, IPO8, IQGAP2, ITGA8, ITGAM, ITGB3, ITIH1, ITIH3, ITIH4,
JAG1, JAG2, JAKMIP3, JARID2, JMJD1C, JUN, KALRN, KAT8, KATNAL2, KCNB1, KCNH2, KCNH6, KCNIP1, KCNIP1-OT1, KCNJ3, KCNMB2, KCNN2, KCNN3, KCNQ2, KCNQ3, KCNS3, KCTD12, KDM2B, KDM3B, KDM4C,
KDR, KIF17, KIF2A, KIT, KLC1, KLF12, KLF5, KLHL23, KMO, KMT2A, KPNA1, KPNA3, KREMEN1, KRT81, KRT83, KRT86, KSR2, LAMA1, LAMA2, LAMP3, LARS2, LASP1, LCN2, LEMD2, LEP,
LETM2, LHX6, LIFR, LILRB1, LILRP2, LIN28B, LINC00240, LINC00243, LINC00303, LINC00457, LINC00606, LINC00898, LINC00922, LINC01004, LINC01149, LINC01239, LINC01360, LINC01470, LINC01539, LINC01583, LINC01592, LINC01876, LINC01877, LINC01884, LINC01905,
LINC02033, LINC02055, LINC02057, LINC02109, LINC02188, LINC02210-CRHR1, LINC02232, LINC02264, LINC02267, LINC02326, LINC02360, LINC02466, LINC02511, LINC02551, LINC02571, LINC02730, LINC02797, LINC02822, LINC02829, LINGO1, LIPC, LIPC-AS1, LMAN2L, LMO7, LMOD2,
LMX1A, LMX1B, LPAR1, LPL, LRP1, LRP1B, LRP2, LRP4, LRP8, LRRFIP1, LRRK2, LRRN2, LRRN3, LRRTM1, LRRTM4, LSAMP, LSM1, LTA, LTN1, LYRM4, MAD1L1, MAG, MAGEC1, MAGI1, MAGI2,
MAIP1, MAML2, MAML3, MAN2A1, MAOA, MAOB, MAP2K7, MAP4, MAP6, MAPK1, MAPK14, MAPK3, MAPK8, MARK2, MAU2, MBD2, MBNL1, MBP, MC5R, MCAT, MCHR1, MCHR2, MCTP2, MDGA1, MDH1,
MDK, ME2, MECP2, MED12, MED15, MED26, MEF2C, MEF2C-AS1, MEGF10, MEST, MET, MICB, MIR100HG, MIR107, MIR137, MIR137HG, MIR17, MIR185, MIR206, MIR219A2, MIR2682, MIR29B2CHG, MIR30E, MIR326, MIR328,
MIR346, MIR382, MIR432, MIR497, MIR9-2HG, MLC1, MMP16, MMP3, MMP9, MOB4, MOG, MPC2, MPHOSPH9, MPP4, MPZL1, MROH2A, MROH6, MRPL33, MRTFA, MSANTD1, MSH5, MSH5-SAPCD1, MSI2, MSRA, MSRB1,
MSS51, MSTO1, MT-ND4, MT-TE, MT-TS2, MTCO3P1, MTERF4, MTHFD1, MTHFD1L, MTHFR, MTNR1A, MTOR, MTR, MTRFR, MUC22, MUCL3, MYH11, MYO16, MYO18B, MYO1H, MYO5B, MYO7A, MYO9B, MYT1L, NAB2,
NAV1, NCAM1, NCAN, NCS1, NDE1, NDEL1, NDP, NDRG4, NDST3, NDUFAF2, NDUFS1, NDUFV1, NDUFV2, NEFL, NEGR1, NEK1, NEU1, NEURL1, NEUROG1, NFASC, NFATC2, NFATC3, NFIB, NGEF, NGF,
NGFR, NKAPL, NKX2-1, NLGN1, NLGN2, NLGN4X, NLRP12, NNMT, NOL4, NOS1, NOS1AP, NOSIP, NOTCH4, NPAS1, NPAS2, NPAS3, NPAS4, NPC1, NPRL2, NPS, NPSR1, NPTN, NPY, NPY1R, NQO2,
NR2E1, NR3C1, NR4A2, NRAD1, NRG1, NRG3, NRGN, NRIP1, NRN1, NRXN1, NRXN2, NRXN3, NSD3, NSMCE2, NSUN6, NT5C2, NTF3, NTM, NTNG1, NTNG2, NTRK1, NTRK2, NTRK3, NTS, NTSR1,
NUFIP2, NUMBL, OFCC1, OLIG2, OPA1, OPCML, OPRD1, OPRM1, OR12D3, OR4C46, OR5V1, OSBPL10, OSCP1, OTUD7A, OXSR1, OXT, OXTR, PAFAH1B1, PAG1, PAH, PAK2, PAK6, PALS2, PANK2, PAWR,
PAX6, PBRM1, PBX2, PCDH12, PCDH15, PCDH17, PCDH7, PCDH8, PCED1B, PCK1, PCM1, PCNT, PCNX1, PDE4A, PDE4B, PDE4D, PDE7B, PDGFRB, PDIA6, PDIK1L, PDLIM5, PDXDC1, PDYN, PDZD7, PDZK1,
PDZRN3, PEMT, PEPD, PGBD1, PHACTR3, PHB1, PHOX2B, PI4K2B, PI4KA, PICK1, PIK3C2A, PIK3C3, PIK3CA, PIK3CB, PINK1, PIP4K2A, PIP4K2C, PIPOX, PITPNM1, PITPNM2, PITX3, PKNOX2, PLA2G15, PLA2G1B, PLA2G4A,
PLA2G4B, PLA2G4C, PLA2G6, PLAA, PLAT, PLCB1, PLCB4, PLCH2, PLCL1, PLCL2, PLEKHA6, PLG, PLLP, PLP1, PLPP1, PLSCR4, PLXNA2, PML, PMP2, PNPO, POC1B, POC1B-GALNT4, POLR1H, POM121L2, PON1,
PPARA, PPARGC1A, PPIA, PPP1R13B, PPP1R13B-DT, PPP1R16B, PPP1R1B, PPP1R9B, PPP2R2B, PPP3CC, PPP3R1, PRDM14, PRDX6, PRKAA1, PRKCA, PRKD1, PRKG1, PRKN, PRL, PRODH, PRODH2, PRORP, PROX1-AS1, PRPF40B, PRRC2A,
PRRG2, PRSS16, PSAP, PSAT1, PSD, PSD3, PSEN2, PSMB9, PSORS1C1, PSORS1C2, PTGER3, PTGIS, PTGS1, PTGS2, PTPN1, PTPN21, PTPN5, PTPN6, PTPRA, PTPRF, PTPRN2, PTPRZ1, PVALB, QKI, QPCT,
QTMAN, R3HDM2, R3HDML, RAB11FIP5, RAI1, RALGPS1, RANBP9, RAP1A, RAPGEF4, RAPGEF6, RARA, RARG, RASD2, RASSF1, RB1CC1, RBFOX1, RBKS, RBM12, RBM23, RBM6, RBP1, RCBTB1, RELA, RELN, RENBP,
RERE, RERE-AS1, REST, RETREG2, RFESD, RFLNA, RFT1, RGS12, RGS2, RGS5, RGS6, RGS9, RHD, RIMS2, RIMS3, RN7SL100P, RORA, RPL37, RPN2, RREB1, RRN3, RTKN2, RTN1, RTN4, RTN4R,
RYR2, S100A9, S100B, SAMD4A, SAP30BP, SATB2, SBNO1, SBNO2, SCAF1, SCAND3, SCN4A, SDCCAG8, SDF4, SDHA, SEC24C, SEH1L, SELENBP1, SELENOH, SEMA3A, SEMA3D, SEMA6D, SEPTIN11, SEPTIN7, SERPINI1, SETD1A,
SETDB1, SEZ6, SF3B1, SFMBT1, SFTA2, SFXN5, SGCD, SH3PXD2A, SHANK1, SHANK3, SHISA9, SHMT1, SIGMAR1, SIPA1L2, SIRPB1, SIRT1, SLC12A2, SLC12A5, SLC17A1, SLC17A3, SLC17A4, SLC17A6, SLC17A7, SLC18A1, SLC18A2,
SLC1A1, SLC1A2, SLC1A3, SLC1A6, SLC23A3, SLC25A12, SLC25A27, SLC26A7, SLC26A8, SLC30A3, SLC38A2, SLC39A8, SLC45A1, SLC4A10, SLC6A1, SLC6A11, SLC6A12, SLC6A2, SLC6A3, SLC6A4, SLC6A5, SLC6A9, SLC7A10, SLC7A6, SLC7A6OS,
SLC8A1-AS1, SLC9B1, SLCO6A1, SLIT3, SMAD5, SMARCA2, SMG1, SMG6, SMIM15-AS1, SMPD3, SNAP29, SNAP91, SNCA, SNCB, SNED1, SNORC, SNORD103C, SNTG1, SNX29, SNX31, SOCS2, SOD2, SORCS3, SOX10, SOX2-OT,
SOX5, SP1, SP4, SPATA6L, SPATS2L, SPECC1, SPG11, SPG7, SPHKAP, SPRED2, SPTBN2, SPTLC1, SRD5A2, SREBF1, SREBF2, SRGAP3, SRPK2, SRR, SRSF1, SRSF10, SST, ST3GAL1, ST3GAL3, ST6GALNAC1, ST8SIA2,
STAC2, STAG1, STARD4-AS1, STAU1, STH, STK24, STON2, STT3A, STX1A, STX2, STXBP1, STXBP5L, SUFU, SULT4A1, SV2A, SYN1, SYN2, SYN3, SYNE1, SYNGAP1, SYNGR1, SYP, SYT11, TAAR1, TAC1,
TACR3, TAF15, TAOK2, TAP1, TAP2, TAPBP, TBC1D2B, TBC1D5, TBP, TBX1, TBXAS1, TCF20, TCF4, TCF7L2, TDO2, TEAD1, TEKT5, TENM2, TENM3, TENM4, TEP1, TET1, TET2, TEX36, TF,
TGFB1, TGFBRAP1, TGM2, THBS1, THOC7, TLR2, TLR3, TLR4, TMEM132D, TMEM219, TMEM245, TMPRSS5, TMSB10, TMTC1, TMX2, TNF, TNFRSF1A, TNFRSF1B, TNFSF13, TNIK, TNXB, TOP3B, TP53, TPH1, TPH2,
TPI1, TPT1, TRAF3IP2-AS1, TRAK1, TRANK1, TRAPPC3, TREM1, TRIM10, TRIM26, TRIM27, TRIM31, TRMT2A, TRPM1, TRPM6, TRRAP, TSBP1, TSBP1-AS1, TSNARE1, TSNAX-DISC1, TSPAN18, TSPAN8, TTBK1, TTC12, TTC33, TTLL11,
TTLL6, TUSC3, TWF2, TXNDC5, TYR, UBE2Q2P1, UCP2, UFD1, UGT1A3, UHMK1, ULK4, UNC5C, UPF3B, USH1C, USH1G, USH2A, UXS1, VIP, VIPR2, VLDLR, VPS35, VPS39, VPS45, VRK2, VSNL1,
VWC2L, WDR11, WDR12, WHR1, WHRN, WNK3, XBP1, XKR6, XRCC1, XRCC4, YWHAE, YWHAG, YWHAZP5, ZBED4, ZBTB20, ZCCHC14, ZDHHC2, ZDHHC8, ZDHHC9, ZEB2, ZFAND2B, ZFAND6, ZFPM2, ZFTRAF1, ZIC2,
ZKSCAN3, ZKSCAN4, ZNF365, ZNF385B, ZNF480, ZNF530, ZNF536, ZNF565, ZNF615, ZNF638, ZNF664, ZNF74, ZNF740, ZNF804A, ZNF823, ZNF93, ZSCAN16-AS1, ZSCAN23, ZSCAN31, ZSCAN9, ZSWIM6
